Organism: Homo sapiens
Source: HGNC gene groups

Members (6):
PWP2, TBL3, UTP18, UTP6, WDR3, WDR36

Gene group: UTPb subcomplex
References: PMID:24466140.
Identifier: HGNC group 1225
Parent terms: subgroup of SSU processome
